# gluconolactonase activity

Organism: Saccharomyces cerevisiae S288C
Source: Gene Ontology annotations
Aspect: molecular function
Evidence codes: IBA biological aspect of ancestor

Catalysis of the reaction: D-glucono-1,5-lactone + H2O = D-gluconate.

Genes annotated directly (1):
- YBR053C (regucalcin): enables, IBA

Identifier: GO:0004341
Parent terms: is a carboxylic ester hydrolase activity
